microRNA set: C1orf122
Species: Homo sapiens
Database: miEAA, miRTarBase mature

microRNAs (2):
- hsa-miR-122-5p
- hsa-miR-124-3p
